Organism: Homo sapiens
Source: miEAA, miRPathDB GO Biological process mature

microRNAs (18):
hsa-miR-148a-3p, hsa-miR-515-3p, hsa-miR-152-3p, hsa-miR-939-5p, hsa-miR-1260b, hsa-miR-6763-5p, hsa-miR-181a-5p, hsa-miR-548m, hsa-miR-203a-5p, hsa-miR-196a-5p, hsa-miR-148b-3p, hsa-miR-1343-5p, hsa-miR-6825-5p, hsa-miR-3175, hsa-miR-3616-3p, hsa-miR-519e-3p, hsa-miR-4700-3p, hsa-miR-3150a-3p

microRNA set: negative regulation of cardiac muscle tissue regeneration
